regulation of mitotic spindle organization
Candida tropicalis MYA-3404, Gene Ontology annotations

Any process that modulates the rate, frequency or extent of the assembly, arrangement of constituent parts, or disassembly of the microtubule spindle during a mitotic cell cycle.

Identifier: GO:0060236
Synonyms: regulation of mitotic spindle organisation
Parent terms: is a regulation of spindle organization
Regulates: regulates mitotic spindle organization
Aspect: biological process
Evidence codes: IEA electronic annotation

Genes annotated directly (2):
- CTRG_05256 (uncharacterized protein): acts upstream of or within, IEA
- USO5 (Uso5p): acts upstream of or within, IEA
